Organism: Homo sapiens
Source: Probes & Drugs

Targets (13):
- CYP2D6 (cytochrome P450 family 2 subfamily D member 6 (gene/pseudogene)): biochemical pActivity 4.09
- PMP22 (peripheral myelin protein 22): biochemical pActivity 4.22
- KMT2A (lysine methyltransferase 2A): biochemical pActivity 4.4
- CYP3A4 (cytochrome P450 family 3 subfamily A member 4): biochemical pActivity 4.86
- ATP4A (ATPase H+/K+ transporting subunit alpha): biochemical pActivity 7.0
- ATP4B (ATPase H+/K+ transporting subunit beta): biochemical pActivity 7.19
- CHRM1 (cholinergic receptor muscarinic 1): biochemical pActivity 4.7
- BLM (BLM RecQ like helicase): biochemical pActivity 8.96
- CYP2C9 (cytochrome P450 family 2 subfamily C member 9): biochemical pActivity 4.27
- CYP1A2 (cytochrome P450 family 1 subfamily A member 2): biochemical pActivity 6.05
- MAPK1 (mitogen-activated protein kinase 1): biochemical pActivity 4.5
- MEN1 (menin 1): biochemical pActivity 4.4
- HDAC6 (histone deacetylase 6): biochemical pActivity 6.45

Compound: SCH 28080
